# supramarginal gyrus, right, inferior bank of gyrus

Organism: Homo sapiens
Source: Harmonizome dataset Allen Brain Atlas Adult Human Brain Tissue Gene Expression Profiles
Set type: tissue
Association: gene-tissue associations by differential expression of gene across tissues
Measurement: gene expression by microarray

High expression (173):
R3HDM2, NKPD1, PCARE, ZC3H7B, MAGEE1, NUF2, FBXO11, CHIT1, PRDM16, RUNDC1, EXO1, PRODH2, FRG1BP, DUXAP10, PEBP1, DGCR2, NCOR1P1, CDRT15P3, TMEM200C, RBBP8NL, LINC00470, OR51A7, HS6ST1, CT47B1, SEPTIN7P2,
RMDN2, RPRD1A, NFAT5, MYO5BP2, DMRT3, ANP32CP, PPP1CB, OTUD5, ZMYND8, DOCK3, PCDHB9, AKAP11, DLST, SOST, YWHAH-AS1, OTOGL, PP12613, C4orf36, PCDHA13, DAGLA, FBXO45, AQP9, SPINK2, RANBP2, CSTF2T,
MNT, EGR2, RCOR2, CHMP4B, KRR1, XRCC6P5, CHRNA9, TBX15, EGR1, RFPL3S, PFDN6, CEP170B, PCDHB10, HMGB3P30, TPRXL, EEIG1, PCDHB14, FAM27E5, RLIG1, CLASP2, SH3RF3, ARMCX4, PPP6C, AREG, LTO1,
ARHGEF7, UBP1, ALOX15, RNF6, CDC42BPB, MAST4, GOPC, RNF145, RTN4RL2, ZNF839, MFHAS1, PAFAH1B1, ATP6V0A1, RAD50, NACC1, TMEM170B, PMS2P2, DCANP1, GSPT1, MAGI2, WNT8A, AGFG1, MSL3B, PARP11, FGFR1OP2,
PCDHB16, CSHL1, RANBP9, CCNYL1, RAPGEF2, ABLIM2, FAM24A, CTNND2, OLFM4, ZBTB21, CYP2F1, NAP1L2, TRIB2, GAS2L2, LOC645752, PIP4K2B, INCENP, SLC25A51P1, SEPTIN7, LCE3C, ATP5MC2, FDXACB1, LOC652276, PKD2L1, DUSP7,
TMEM132C, BICDL1, PITPNB, ATP5MK, PFN2, MYBPC1, PLXNA1, GGA3, PPP2R2C, LASP1, ARNT2, RBP2, KBTBD8, SERPINI1, KIF5C, IQGAP3, CFAP263, VPS26B, MARCHF6, TPK1, GSK3A, NUTM2E, NDUFB5, NOS2, PNMA1,
SLC22A10, SACK1H, SIRT5, HDGFL3, IPO5, LOC441601, PDE7B, CNOT12, RARB, RTL6, STAU1, BTBD8, TUSC1, NETO2, KIAA0753, LOC494141, RGS7, SPC24, ZNF731P, BAIAP2-DT, MERTK, MOB4, RAP2A

Low expression (533):
TGFB1I1, NADSYN1, ACP6, TELO2, TPRA1, MCRIP2, TMEM134, ADGRF2P, ZNF414, TMEM41A, GAFA1, COL18A1, SNHG7, ECSCR, CYP24A1, TRMT61A, IFI27L1, BRAT1, VKORC1, SLC25A1, LINC00029, FAAP20, OR52B6, TLR2, MGMT,
HLA-L, CENPK, SLC25A39, FAM3B, RFNG, IPO4, OR6C76, CNNM3, LILRB1, ATF6B, LMNA, LINC02381, MRPL45P2, SHBG, ZNF607, MYO1A, TMEM222, NDUFB7, KRTAP5-11, SHARPIN, PRDM6, GOLT1A, CTU1, GALK1, CENPM,
MTA2, DND1, FCRL6, LAIR1, TTC31, OLFML3, RPLP0, GRWD1, AKR7A3, CFAP68, RHBDD3, SERTAD3, RPS28, PSG7, SLC25A35, DRG2, FSD2, OR8G2P, WDR77, HINT2, DPM3, ALG11, TCIRG1, SHQ1, THEM6,
GBA3, TMEM150A, SWI5, HYAL2, CCDC142, TMEM102, IGFBPL1, ARAP1, MRPL23, CSK, ARIH2OS, PPP4C, ZAP70, OR2W3, APOBEC3G, CDK2AP2, MYRFL, TMBIM4, MYD88, D2HGDH, OR6K2, FRMPD3, CDK4, HEXD, PLCD3,
PDCD4-AS1, AAR2, NIBAN1, ZFPL1, TIGD5, ACAP1, IGF2BP1, CDK2, TM4SF1, KRTAP20-3, PRXL2C, FLVCR1-DT, COPE, COL8A1, HSD17B10, TMUB1, UGT1A9, SLC25A28, RHOT2, MFRP, KTI12, ORAI2, COXFA4L2, FDXR, CCDC13,
S100A4, USP3, FHL5, SLC52A2, ANGPT1, RBCK1, TAF6L, GLB1L, FBXO15, PYCARD, RDH16, CD151, COX6B2, SMAGP, ARRDC1-AS1, FAM43A, RNASEH2A, OTX2, HLA-B, AOC3, APH1B, CLEC4A, ACTL10, TXNRD3, TPM2,
CCHCR1, GPRC5D, ITGB3, SELENOM, RBM42, OR1D5, WDR25, MYL3, LMAN2, OGN, THSD4, SKA3, SNRNP48, HLA-DMA, RPE65, NRROS, KRTAP4-4, INO80B, AK1, MMAB, ANKRD22, MOB3C, NUP188, PGGHG, TTC32,
HLA-DRB4, DPF2, PALD1, KRTAP10-1, PAPPA, FAM131C, PLA1A, PYROXD2, LOC729859, NKAPP1, IRF6, C2orf15, C4A, WASF2, ACSS2, RPL10, FUCA1, NPB, NUDT5, COL3A1, FPGS, H2AC19, TMEM239, SERHL, TEX9,
GGT5, LOC100130093, BET1L, DEFB121, TSPAN1, KCNK5, HACL2, PPP1R13L, HLA-DOB, LAX1, CIPC, CD19, SCAMP2, RPL23AP53, MTHFS, AOAH, FEN1, TBC1D20, BAZ1A, F5, CRNN, ADRB3, NT5C, NLRC4, TSSK3,
AK8, DMRT1, COMMD5, SMTN, TMEM11, SALL4, ZNF524, TRIP10, ZBTB3, TMEM217, LYL1, SDF2L1, VCAN, LENG9, CNTROB, COG7, PTGER4P2-CDK2AP2P2, HLA-DPB2, CD320, APOL6, WDR91, CLEC18B, TRIM47, KIF2C, NME4,
DHRS2, OR5B21, PI4K2A, SNAPC1, MVB12A, GATA6, GIPC3, LRRC17, FOXL1, SPNS3, RASGRP4, GGT2P, FKBP2, HAND2, GABRR1, SLC34A1, PDLIM3, CYTL1, WBP1, RFXANK, ABCD4, ESRRB, HIGD2A, HEATR6, CDIPTOSP,
HLA-DPB1, SHH, MIR646HG, VAMP8, PKN1, CLIC1, ABCC11, TFF3, GABARAP, PIGW, TRHR, PSMB10, RNF216P1, TTLL3, FOXR1, C7, ANKRD18A, HYAL1, LOC100128288, FAM187B, GANAB, RABAC1, UBA7, CHI3L2, HLA-DQA1,
SNAPC2, MFSD2A, SNAI3, MOSPD3, MSMP, CPVL, MRPL40, MICB, RBM38, RECQL5, EEF1G, PODN, ZNF581, TTC4, KCTD5, RPS15, NPAT, EFCC1, SLC22A17, CALHM3, TIPIN, MAP3K19, PTH1R, EDEM3, KRTAP10-7,
SLC43A1, STIP1, BUD23, HEBP2, FBXL22, PNRC1, IL3RA, PATE3, HMCN1, TMEM256, MYO1H, OR2T1, FLNA, FMO2, VARS1, IRF5, MFAP4, SCN11A, RRAD, CALCRL, ANG, SPATA31E1, ATRAID, UGT3A1, PPP1R3B,
S100A11, MAP7D3, SUOX, SBDSP1, ZBTB7B, ORC3, PEX12, PTP4A3, EGFL8, FCGR1A, TMEM179B, MRPL52, IFRD2, PSMB8, IRF1, HPX, C19orf48P, PAXX, CC2D1B, SLC16A11, HBEGF, PSTPIP1, HM13, HLA-C, GPER1,
PHF1, RBAKDN, B4GALT7, OR13H1, ASIC3, OR2AG2, CD14, KRTAP10-3, RPLP2, HILPDA, SULT2B1, ALG12, SH2B2, NAT9, NKAIN1, ZKSCAN2, NOL3, ZSWIM5, PGPEP1, RPL19, EIF3I, PSEN2, RABEP2, REC8, TMA7,
PLOD1, IL1B, NATD1, COPS6, SBSPON, LYVE1, PNPLA2, WNT5B, ADPGK, APRT, HSPA6, MRGPRE, RAD51, LSM7, URB1, GAL3ST3, LINC01061, KCNJ15, MIXL1, NLRP9, ZNF814, SIGLEC8, NOTCH4, AKR7L, TAGLN,
ROPN1, ELF1, LRRC75B, CD48, LTC4S, ACKR5, CCR10, ROM1, CRADD, LATS2, ZNF295-AS1, OR7C2, MFNG, MPPE1, MIR17HG, MDK, LINC01554, KCNJ5, TMEM40, F10, SEC61A1, HBA1, HLA-DRA, H4C16, SLC35B2,
CLDN5, NUP37, ASMTL, ARPC1A, SLC29A2, ASCC2, IL15, FUCA2, ICAM1, FICD, WDR83OS, BGN, LCN12, POLD1, IGSF6, LAMB2, FAM90A12, NLRP11, LOC391322, OR6C65, NINJ1, LZTS2, TRAPPC2L, SNAI1, CCL25,
ARMC6, FCAMR, PRRG4, ENTPD5, STGC3, GSTP1, STON1, CHST6, CFLAR, SLC4A2, ACADVL, FBXW4, SPNS1, SIGLEC17P, KRTAP13-1, XPNPEP3, HLA-DMB, DUS3L, PPP1R35, IFNA16, CSDC2, ASCC1, CD40, IRAK4, CLDN16,
PPP1R27, B3GAT3, MICA, KDELR1, BIRC7, LOC100130938, IRF8, SCRN2, KRTAP5-4, RPL6, MED14, SLX9, PROKR1, STK10, BAZ2A, BRI3, NIBAN3, CPB1, HAP1, STK38, PGM5, WDR6, PIMREG, CPNE2, PLA2G12B,
CLN3, CASQ2, POR, CFAP298, PM20D2, LINC00847, TMX1, TMEM37
